Organism: Homo sapiens
Source: miEAA, miRTarBase mature

microRNAs (5):
hsa-miR-455-3p hsa-miR-378a-5p hsa-miR-615-3p hsa-let-7b-5p hsa-miR-342-5p

microRNA set: EIF3D
